Organism: Homo sapiens
Source: Enrichr library lncHUB lncRNA Co-Expression
Set type: genes whose expression correlates most with the named gene across public RNA-seq samples
Resource: https://amp.pharm.mssm.edu/lnchub/

Genes (100):
- ANKRD36 (ankyrin repeat domain 36)
- ANKRD36B (ankyrin repeat domain 36B)
- ANKRD44 (ankyrin repeat domain 44)
- ARID1B (AT-rich interaction domain 1B)
- ATAD5 (ATPase family AAA domain containing 5)
- BAZ2B (bromodomain adjacent to zinc finger domain 2B)
- BIRC6 (baculoviral IAP repeat containing 6)
- CCDC200 (coiled-coil domain containing 200)
- CD69 (CD69 molecule)
- CDK6 (cyclin dependent kinase 6)
- CENPC (centromere protein C)
- CEP152 (centrosomal protein 152)
- CHD9 (chromodomain helicase DNA binding protein 9)
- CHST12 (carbohydrate sulfotransferase 12)
- CIITA (class II major histocompatibility complex transactivator)
- CIMAP1A (ciliary microtubule associated protein 1A)
- CLEC12A (C-type lectin domain family 12 member A)
- CLEC12B (C-type lectin domain family 12 member B)
- CLEC1B (C-type lectin domain family 1 member B)
- CLEC4C (C-type lectin domain family 4 member C)
- CLEC9A (C-type lectin domain containing 9A)
- CNTRL (centriolin)
- COL24A1 (collagen type XXIV alpha 1 chain)
- CRLF2 (cytokine receptor like factor 2)
- DNTT (DNA nucleotidylexotransferase)
- DYNLT5 (dynein light chain Tctex-type family member 5)
- ETV6 (ETS variant transcription factor 6)
- FLT3 (fms related receptor tyrosine kinase 3)
- GAB3 (GRB2 associated binding protein 3)
- GABRR2 (gamma-aminobutyric acid type A receptor subunit rho2)
- GPR174 (G protein-coupled receptor 174)
- GPR52 (G protein-coupled receptor 52)
- HSF5 (heat shock transcription factor 5)
- HTR1F (5-hydroxytryptamine receptor 1F)
- IKZF1 (IKAROS family zinc finger 1)
- INSYN2B (inhibitory synaptic factor family member 2B)
- IRGM (immunity related GTPase M)
- ITGA4 (integrin subunit alpha 4)
- JMJD1C (jumonji domain containing 1C)
- KMT2A (lysine methyltransferase 2A)
- KMT2C (lysine methyltransferase 2C)
- LRRC28 (leucine rich repeat containing 28)
- LRRC37A (leucine rich repeat containing 37A)
- MACF1 (microtubule actin crosslinking factor 1)
- MDM4 (MDM4 regulator of p53)
- MED13L (mediator complex subunit 13L)
- MIS18BP1 (MIS18 binding protein 1)
- MPHOSPH9 (M-phase phosphoprotein 9)
- MYCBP2 (MYC binding protein 2)
- N4BP2 (NEDD4 binding protein 2)
- NIN (ninein)
- NKTR (natural killer cell triggering receptor)
- NPIPB9 (nuclear pore complex interacting protein family member B9)
- OR13C3 (olfactory receptor family 13 subfamily C member 3)
- OR13C4 (olfactory receptor family 13 subfamily C member 4)
- OR13C9 (olfactory receptor family 13 subfamily C member 9)
- OR13D1 (olfactory receptor family 13 subfamily D member 1)
- OR13F1 (olfactory receptor family 13 subfamily F member 1)
- OR2AK2 (olfactory receptor family 2 subfamily AK member 2)
- OR2L2 (olfactory receptor family 2 subfamily L member 2)
- OR2L3 (olfactory receptor family 2 subfamily L member 3)
- OR2L5 (olfactory receptor family 2 subfamily L member 5)
- OR2L8 (olfactory receptor family 2 subfamily L member 8)
- OR52N1 (olfactory receptor family 52 subfamily N member 1)
- PAN3 (poly(A) specific ribonuclease subunit PAN3)
- PARP8 (poly(ADP-ribose) polymerase family member 8)
- PHIP (PHIP subunit of CUL4-Ring ligase complex)
- PIK3CG (phosphatidylinositol-4,5-bisphosphate 3-kinase catalytic subunit gamma)
- PIKFYVE (phosphoinositide kinase, FYVE-type zinc finger containing)
- POU5F2 (POU domain class 5, transcription factor 2)
- PRKCB (protein kinase C beta)
- PRR23E (PRR23 family member E)
- RCSD1 (RCSD domain containing 1)
- RUNX1 (RUNX family transcription factor 1)
- RUNX2 (RUNX family transcription factor 2)
- S100Z (S100 calcium binding protein Z)
- SHPRH (SNF2 histone linker PHD RING helicase)
- SLFNL1 (schlafen like 1)
- SMG1 (SMG1 nonsense mediated mRNA decay associated PI3K related kinase)
- SPDYE5 (speedy/RINGO cell cycle regulator family member E5)
- STARD9 (StAR related lipid transfer domain containing 9)
- SUMO4 (small ubiquitin like modifier 4)
- TAS2R13 (taste 2 receptor member 13)
- TAS2R19 (taste 2 receptor member 19)
- TAS2R20 (taste 2 receptor member 20)
- TAS2R30 (taste 2 receptor member 30)
- TAS2R31 (taste 2 receptor member 31)
- TAS2R43 (taste 2 receptor member 43)
- TAS2R46 (taste 2 receptor member 46)
- TAS2R50 (taste 2 receptor member 50)
- TAS2R9 (taste 2 receptor member 9)
- TNRC6B (trinucleotide repeat containing adaptor 6B)
- TTC24 (tetratricopeptide repeat domain 24)
- TUT4 (terminal uridylyl transferase 4)
- UBASH3B (ubiquitin associated and SH3 domain containing B)
- VPS13C (vacuolar protein sorting 13 homolog C)
- WDFY2 (WD repeat and FYVE domain containing 2)
- ZEB2 (zinc finger E-box binding homeobox 2)
- ZNF66 (zinc finger protein 66)
- ZNF852 (zinc finger protein 852)

Set: LINC01375
